GO term: CENP-A containing chromatin assembly
Species: Candidozyma auris
Database: Gene Ontology annotations
Description: The formation of chromatin containing the histone H3 variant CENP-A to form centromeric chromatin. This specialised chromatin occurs at centromeric region in point centromeres, and the central core in modular centromeres.
Identifier: GO:0034080
Synonyms: CENP-A containing nucleosome assembly at centromere; centromere-specific histone exchange; centromeric DNA replication-independent nucleosome assembly; DNA replication-independent nucleosome assembly at centromere
Parent terms: is a chromatin organization; part of kinetochore assembly
Aspect: biological process
Evidence codes: IEA electronic annotation

Genes annotated directly: acts upstream of or within, IEA (7):
B9J08_003381 B9J08_001735 B9J08_003996 B9J08_001693 B9J08_003554 B9J08_001972 B9J08_000651
